Focal cortical dysplasia type I
Homo sapiens, Human Phenotype Ontology gene annotations

A type of focal cortical dysplasia that is characterized by abnormal cortical layering.

Identifier: HP:0032047
Parent terms: is a Focal cortical dysplasia

Genes with this phenotype in their diseases (1):
- DEPDC5 (DEP domain containing 5, GATOR1 subcomplex subunit): epilepsy, familial focal, with variable foci 1 (OMIM:604364, 2/7)
